Set: mir215
Species: Homo sapiens
Database: Harmonizome dataset GeneRIF Biological Term Annotations
Set type: biological term
Association: gene-biological term associations from literature-supported statements describing functions of genes
Measurement: association by literature curation

Genes (11):
DTL, MIR143, MIR192, MIR215, MIR375, MIR378A, MIR422A, PTPRT, RB1, TP53, TYMS
